Organism: Mus musculus
Source: Gene Ontology annotations
Aspect: molecular function
Evidence codes: IBA biological aspect of ancestor; IDA direct assay; IEA electronic annotation; IMP mutant phenotype; ISO sequence orthology; ISS sequence or structural similarity; TAS traceable author statement

Genes annotated directly (10):
- Lrp6 (low density lipoprotein receptor-related protein 6): enables, ISO PMID:16263759
- Olr1: enables, IDA PMID:9588202; IBA
- Stab2 (stabilin 2): enables, IBA; IEA; ISO
- Lrp8: enables, TAS PMID:11294845; TAS PMID:9685741; IEA
- Cd36 (CD36 molecule): enables, IMP PMID:10772654; IBA; IEA; ISO
- Cxcl16 (C-X-C motif chemokine ligand 16): enables, IDA PMID:11060282; IEA; IBA
- Stab1 (stabilin 1): enables, ISS; ISO
- Ldlr: enables, IDA PMID:12072432; IMP (occurs in macrophage; occurs in femur) PMID:17148552; IMP (part of retinoid metabolic process; occurs in plasma membrane) PMID:8798405; TAS; 3 more
- Lrp10: enables, IDA PMID:11123907; IBA
- Lrp1b (low density lipoprotein-related protein 1B): enables, IDA PMID:15082773; IBA

GO term: low-density lipoprotein particle receptor activity
Combining with a low-density lipoprotein particle and delivering the low-density lipoprotein particle into the cell via endocytosis.
Identifier: GO:0005041
Synonyms: LDL receptor; LDLR activity
Parent terms: is a lipoprotein particle receptor activity
